Organism: Mus musculus
Source: miEAA, miRTarBase mature

microRNAs (6):
mmu-miR-709 mmu-miR-1195 mmu-miR-3089-5p mmu-miR-804 mmu-miR-298-5p mmu-miR-363-5p

microRNA set: Rasl12
